hyperekplexia 1
Homo sapiens, Rat Genome Database disease ontology annotations

A hyperekplexia that has material basis in heterozygous, homozygous, or compound heterozygous mutation in the GLRA1 gene on chromosome 5q32.

Identifier: DOID:0060696
Synonyms: GLRA1-related condition; hereditary hyperekplexia 1; HKPX1
Parent terms: is a autosomal dominant disease; is a autosomal recessive disease; is a hyperekplexia
Evidence codes: IAGP association of genotype and phenotype; ISS sequence or structural similarity

Genes annotated directly (2):
- GPHN (gephyrin): IAGP from ClinVar PMID:25741868
- GLRA1 (glycine receptor alpha 1): IAGP from ClinVar; IAGP from OMIM; IAGP from ClinVar PMID:10514101; 10 more
